Organism: Homo sapiens
Source: xCell

Signature 1 from ENCODE (47):
- ADAM12 (ADAM metallopeptidase domain 12)
- AGPAT4 (1-acylglycerol-3-phosphate O-acyltransferase 4)
- ANKRD1 (ankyrin repeat domain 1)
- ASAP3 (ArfGAP with SH3 domain, ankyrin repeat and PH domain 3)
- CAND2 (cullin associated and neddylation dissociated 2 (putative))
- CENPI (centromere protein I)
- CNN1 (calponin 1)
- COL11A1 (collagen type XI alpha 1 chain)
- DAPK2 (death associated protein kinase 2)
- DCHS1 (dachsous cadherin-related 1)
- DNA2 (DNA replication helicase/nuclease 2)
- DOK5 (docking protein 5)
- DPF3 (double PHD fingers 3)
- FABP7 (fatty acid binding protein 7)
- FBXL7 (F-box and leucine rich repeat protein 7)
- FSD1 (fibronectin type III and SPRY domain containing 1)
- FZD2 (frizzled class receptor 2)
- GABRQ (gamma-aminobutyric acid type A receptor subunit theta)
- GLI2 (GLI family zinc finger 2)
- GNG3 (G protein subunit gamma 3)
- GPC4 (glypican 4)
- GPX7 (glutathione peroxidase 7)
- KIF18A (kinesin family member 18A)
- KIF20B (kinesin family member 20B)
- LOXL1 (lysyl oxidase like 1)
- LRP4 (LDL receptor related protein 4)
- MXD3 (MAX dimerization protein 3)
- NCAPG (non-SMC condensin I complex subunit G)
- NNAT (neuronatin)
- NT5DC3 (5'-nucleotidase domain containing 3)
- OLFML2A (olfactomedin like 2A)
- PNMA2 (PNMA family member 2)
- PNMA8A (PNMA family member 8A)
- POU3F3 (POU class 3 homeobox 3)
- PSRC1 (proline and serine rich coiled-coil 1)
- PTN (pleiotrophin)
- PTX3 (pentraxin 3)
- RBP1 (retinol binding protein 1)
- REC8 (REC8 meiotic cohesin complex component)
- SDC2 (syndecan 2)
- ST8SIA2 (ST8 alpha-N-acetyl-neuraminide alpha-2,8-sialyltransferase 2)
- SYT11 (synaptotagmin 11)
- TFAP2C (transcription factor AP-2 gamma)
- TNC (tenascin C)
- TRO (trophinin)
- XRCC2 (X-ray repair cross complementing 2)
- ZNF239 (zinc finger protein 239)

Signature 2 from ENCODE (51):
TRIOBP CLCN2 OLFML2A TMEM135 ACSS3 ATF7IP2 CAND2 FSD1 SDC2 H2AZ2 RIBC2 MCM3 SCN5A DAPK2 PTN H1-3 GABRQ CNN1 TNC PIMREG COL11A1 FZD2 PNMA8A TRIM45 POU3F3
PSRC1 GINS4 DCHS1 TFAP2C AGPAT4 DOK5 ADAM12 CBX2 FABP7 STAC GPC4 FBXL7 ZNF239 RECQL4 CBR3 REC8 LOXL1 ST8SIA2 TRO KIFC1 DPF3 MXD3 XRCC2 NT5DC2 ASAP3
GRM7

Signature 3 from ENCODE (20):
- ADAM12 (ADAM metallopeptidase domain 12)
- AGPAT4 (1-acylglycerol-3-phosphate O-acyltransferase 4)
- ANKRD1 (ankyrin repeat domain 1)
- ASAP3 (ArfGAP with SH3 domain, ankyrin repeat and PH domain 3)
- CNN1 (calponin 1)
- COL11A1 (collagen type XI alpha 1 chain)
- DAPK2 (death associated protein kinase 2)
- DOK5 (docking protein 5)
- DPF3 (double PHD fingers 3)
- FABP7 (fatty acid binding protein 7)
- FZD2 (frizzled class receptor 2)
- GABRQ (gamma-aminobutyric acid type A receptor subunit theta)
- GNG3 (G protein subunit gamma 3)
- LRP4 (LDL receptor related protein 4)
- OLFML2A (olfactomedin like 2A)
- PNMA8A (PNMA family member 8A)
- POU3F3 (POU class 3 homeobox 3)
- PSRC1 (proline and serine rich coiled-coil 1)
- PTN (pleiotrophin)
- TNC (tenascin C)

Signature 1 from FANTOM (159):
IGFBP2, DIRAS3, FZD7, COL5A1, DIO2, MYLK, LYPD1, CDH11, CFI, AFF3, NES, ITGA7, FZD2, DHRS3, SRPX2, MFAP4, MAP1A, CACNA1H, COL8A2, COL5A2, ADAM19, TNFSF4, SPON2, PADI2, EFEMP2,
APLP1, CPA4, PNMA8A, TRPV2, WNT5A, TNS1, COL1A2, ACTA2, FKBP10, TPM1, VCAN, MFAP5, ADAM12, PDE5A, PCOLCE, ANKRD1, SYTL2, TGM2, CRABP2, CFH, GNG11, GATA6, BST1, COL3A1, PDGFRB,
UCHL1, SFRP4, MOXD1, PLN, FN1, GEM, RCN3, BGN, MYL9, DACT1, RGS5, SLC22A17, CHN1, ACTG2, TIMP1, FGFR1, MATN2, COL6A3, GLT8D2, HOXB2, COL13A1, BBLN, TAGLN, PALM, DCN,
TIMP2, CHRDL1, PTPRN, SERPINF1, POSTN, RGS4, SERPINH1, GREM1, LUM, MN1, CXCL12, TPM2, THY1, COL6A1, MEST, DPYSL3, C1S, ZCCHC24, LRRC17, COPZ2, IGFBP3, LOXL1, FBN1, SLC12A8, CDH6,
PTGIS, GFPT2, FLNC, PTN, ADAMTS2, IGFBP5, PAX6, RARRES2, MGP, CLSTN2, SULF1, FILIP1L, MRC2, BTN3A3, MXRA5, OLFML3, MXRA8, FBLN2, NR2F1, COL6A2, LIF, NAP1L3, NID2, EDIL3, MDK,
DUSP2, IGFBP6, CNN1, CRLF1, LOX, HEPH, OXTR, CLDN11, SEMA3E, PDGFRA, SLC14A1, VCAM1, GLIPR1, SYNPO, COL1A1, NFASC, TFPI, FAP, CCL2, CLU, RARRES1, CREB3L1, PCOLCE2, LAMA4, FGG,
HS3ST3A1, XYLT1, MMP2, SPARC, PPP1R3C, GBP2, MEG3, SCARA3, RARB

Signature 2 from FANTOM (86):
- ACTA2 (actin alpha 2, smooth muscle)
- ACTG2 (actin gamma 2, smooth muscle)
- ADAM12 (ADAM metallopeptidase domain 12)
- ADAM19 (ADAM metallopeptidase domain 19)
- ADAMTS2 (ADAM metallopeptidase with thrombospondin type 1 motif 2)
- ANKRD1 (ankyrin repeat domain 1)
- BGN (biglycan)
- CACNA1H (calcium voltage-gated channel subunit alpha1 H)
- CCL2 (C-C motif chemokine ligand 2)
- CFH (complement factor H)
- CFI (complement factor I)
- CNN1 (calponin 1)
- COL1A1 (collagen type I alpha 1 chain)
- COL1A2 (collagen type I alpha 2 chain)
- COL3A1 (collagen type III alpha 1 chain)
- COL5A1 (collagen type V alpha 1 chain)
- COL6A1 (collagen type VI alpha 1 chain)
- COL6A2 (collagen type VI alpha 2 chain)
- COL8A2 (collagen type VIII alpha 2 chain)
- COPZ2 (coat protein complex I subunit zeta 2)
- CPA4 (carboxypeptidase A4)
- CRLF1 (cytokine receptor like factor 1)
- CXCL12 (C-X-C motif chemokine ligand 12)
- DACT1 (dishevelled binding antagonist of beta catenin 1)
- DHRS3 (dehydrogenase/reductase 3)
- DIO2 (iodothyronine deiodinase 2)
- DIRAS3 (DIRAS family GTPase 3)
- DPYSL3 (dihydropyrimidinase like 3)
- EFEMP2 (EGF-like fibulin extracellular matrix protein 2)
- FBLN2 (fibulin 2)
- FGG (fibrinogen gamma chain)
- FLNC (filamin C)
- FN1 (fibronectin 1)
- FZD7 (frizzled class receptor 7)
- GFPT2 (glutamine--fructose-6-phosphate transaminase 2)
- GLIPR1 (GLI pathogenesis related 1)
- GREM1 (gremlin 1, DAN family BMP antagonist)
- HOXB2 (homeobox B2)
- IGFBP2 (insulin like growth factor binding protein 2)
- IGFBP3 (insulin like growth factor binding protein 3)
- IGFBP5 (insulin like growth factor binding protein 5)
- LAMA4 (laminin subunit alpha 4)
- LOXL1 (lysyl oxidase like 1)
- LRRC17 (leucine rich repeat containing 17)
- LUM (lumican)
- MEST (mesoderm specific transcript)
- MFAP4 (microfibril associated protein 4)
- MFAP5 (microfibril associated protein 5)
- MGP (matrix Gla protein)
- MXRA5 (matrix remodeling associated 5)
- MXRA8 (matrix remodeling associated 8)
- MYL9 (myosin light chain 9)
- MYLK (myosin light chain kinase)
- NID2 (nidogen 2)
- OLFML3 (olfactomedin like 3)
- OXTR (oxytocin receptor)
- PADI2 (peptidyl arginine deiminase 2)
- PCOLCE (procollagen C-endopeptidase enhancer)
- PDGFRA (platelet derived growth factor receptor alpha)
- PDGFRB (platelet derived growth factor receptor beta)
- PLN (phospholamban)
- POSTN (periostin)
- PPP1R3C (protein phosphatase 1 regulatory subunit 3C)
- PTGIS (prostaglandin I2 synthase)
- PTN (pleiotrophin)
- PTPRN (protein tyrosine phosphatase receptor type N)
- RARRES1 (retinoic acid receptor responder 1)
- RARRES2 (retinoic acid receptor responder 2)
- RCN3 (reticulocalbin 3)
- RGS4 (regulator of G protein signaling 4)
- RGS5 (regulator of G protein signaling 5)
- SEMA3E (semaphorin 3E)
- SFRP4 (secreted frizzled related protein 4)
- SLC12A8 (solute carrier family 12 member 8)
- SLC14A1 (solute carrier family 14 member 1 (Kidd blood group))
- SPARC (secreted protein acidic and cysteine rich)
- SULF1 (sulfatase 1)
- TAGLN (transgelin)
- TGM2 (transglutaminase 2)
- THY1 (Thy-1 cell surface antigen)
- TNFSF4 (TNF superfamily member 4)
- TPM1 (tropomyosin 1)
- TPM2 (tropomyosin 2)
- VCAM1 (vascular cell adhesion molecule 1)
- VCAN (versican)
- XYLT1 (xylosyltransferase 1)

Signature 3 from FANTOM (121):
- DACT1 (dishevelled binding antagonist of beta catenin 1)
- ACTG2 (actin gamma 2, smooth muscle)
- CFI (complement factor I)
- CNN1 (calponin 1)
- NAP1L3 (nucleosome assembly protein 1 like 3)
- NR2F1 (nuclear receptor subfamily 2 group F member 1)
- CDH11 (cadherin 11)
- APLP1 (amyloid beta precursor like protein 1)
- RGS5 (regulator of G protein signaling 5)
- COL1A2 (collagen type I alpha 2 chain)
- LRRC17 (leucine rich repeat containing 17)
- PPP1R3C (protein phosphatase 1 regulatory subunit 3C)
- DUSP2 (dual specificity phosphatase 2)
- MYL9 (myosin light chain 9)
- PDE5A (phosphodiesterase 5A)
- ADAM12 (ADAM metallopeptidase domain 12)
- COL3A1 (collagen type III alpha 1 chain)
- NID2 (nidogen 2)
- MEST (mesoderm specific transcript)
- LYPD1 (LY6/PLAUR domain containing 1)
- FILIP1L (filamin A interacting protein 1 like)
- EFEMP2 (EGF-like fibulin extracellular matrix protein 2)
- NES (nestin)
- LOXL1 (lysyl oxidase like 1)
- MDK (midkine)
- COL6A2 (collagen type VI alpha 2 chain)
- SPARC (secreted protein acidic and cysteine rich)
- LOX (lysyl oxidase)
- GLT8D2 (glycosyltransferase 8 domain containing 2)
- THY1 (Thy-1 cell surface antigen)
- SLC12A8 (solute carrier family 12 member 8)
- GREM1 (gremlin 1, DAN family BMP antagonist)
- RCN3 (reticulocalbin 3)
- SFRP4 (secreted frizzled related protein 4)
- PCOLCE2 (procollagen C-endopeptidase enhancer 2)
- IGFBP3 (insulin like growth factor binding protein 3)
- DHRS3 (dehydrogenase/reductase 3)
- FLNC (filamin C)
- MFAP4 (microfibril associated protein 4)
- ADAM19 (ADAM metallopeptidase domain 19)
- ANKRD1 (ankyrin repeat domain 1)
- FN1 (fibronectin 1)
- PTN (pleiotrophin)
- COL6A3 (collagen type VI alpha 3 chain)
- OLFML3 (olfactomedin like 3)
- SCARA3 (scavenger receptor class A member 3)
- CPA4 (carboxypeptidase A4)
- SULF1 (sulfatase 1)
- CREB3L1 (cAMP responsive element binding protein 3 like 1)
- COL13A1 (collagen type XIII alpha 1 chain)
- C1S (complement C1s)
- NFASC (neurofascin)
- XYLT1 (xylosyltransferase 1)
- POSTN (periostin)
- COL5A2 (collagen type V alpha 2 chain)
- TGM2 (transglutaminase 2)
- ACTA2 (actin alpha 2, smooth muscle)
- MXRA5 (matrix remodeling associated 5)
- COPZ2 (coat protein complex I subunit zeta 2)
- SPON2 (spondin 2)
- CFH (complement factor H)
- VCAM1 (vascular cell adhesion molecule 1)
- HOXB2 (homeobox B2)
- IGFBP6 (insulin like growth factor binding protein 6)
- LUM (lumican)
- DPYSL3 (dihydropyrimidinase like 3)
- PLN (phospholamban)
- PADI2 (peptidyl arginine deiminase 2)
- BTN3A3 (butyrophilin subfamily 3 member A3)
- SEMA3E (semaphorin 3E)
- SLC14A1 (solute carrier family 14 member 1 (Kidd blood group))
- EDIL3 (EGF like and discoidin domains 3)
- MGP (matrix Gla protein)
- TAGLN (transgelin)
- CLSTN2 (calsyntenin 2)
- IGFBP5 (insulin like growth factor binding protein 5)
- FGG (fibrinogen gamma chain)
- RARRES1 (retinoic acid receptor responder 1)
- CLDN11 (claudin 11)
- PDGFRA (platelet derived growth factor receptor alpha)
- FBLN2 (fibulin 2)
- FBN1 (fibrillin 1)
- LAMA4 (laminin subunit alpha 4)
- MRC2 (mannose receptor C-type 2)
- DCN (decorin)
- PDGFRB (platelet derived growth factor receptor beta)
- TPM2 (tropomyosin 2)
- COL1A1 (collagen type I alpha 1 chain)
- CCL2 (C-C motif chemokine ligand 2)
- TPM1 (tropomyosin 1)
- RGS4 (regulator of G protein signaling 4)
- IGFBP2 (insulin like growth factor binding protein 2)
- MAP1A (microtubule associated protein 1A)
- PCOLCE (procollagen C-endopeptidase enhancer)
- ADAMTS2 (ADAM metallopeptidase with thrombospondin type 1 motif 2)
- OXTR (oxytocin receptor)
- GFPT2 (glutamine--fructose-6-phosphate transaminase 2)
- FKBP10 (FKBP prolyl isomerase 10)
- MXRA8 (matrix remodeling associated 8)
- CRLF1 (cytokine receptor like factor 1)
- CLU (clusterin)
- GLIPR1 (GLI pathogenesis related 1)
- SRPX2 (sushi repeat containing protein X-linked 2)
- DIO2 (iodothyronine deiodinase 2)
- HS3ST3A1 (heparan sulfate-glucosamine 3-sulfotransferase 3A1)
- VCAN (versican)
- FZD7 (frizzled class receptor 7)
- COL5A1 (collagen type V alpha 1 chain)
- RARRES2 (retinoic acid receptor responder 2)
- TNFSF4 (TNF superfamily member 4)
- MYLK (myosin light chain kinase)
- MFAP5 (microfibril associated protein 5)
- CXCL12 (C-X-C motif chemokine ligand 12)
- PTPRN (protein tyrosine phosphatase receptor type N)
- COL8A2 (collagen type VIII alpha 2 chain)
- DIRAS3 (DIRAS family GTPase 3)
- BGN (biglycan)
- COL6A1 (collagen type VI alpha 1 chain)
- CACNA1H (calcium voltage-gated channel subunit alpha1 H)
- FAP (fibroblast activation protein alpha)
- PTGIS (prostaglandin I2 synthase)

Cell type: Astrocytes
